microRNA set: GO0019957 c c chemokine binding
Species: Mus musculus
Database: miEAA, miRWalk GO mature

microRNAs (1):
mmu-miR-29a-3p
